Organism: Homo sapiens
Source: Harmonizome
Chemical-gene interactions curated from literature

energostim: ACHE
Rhodium: ALB
  A cobalt group element atom that has formula Rh. (Chemical Entities of Biological Interest Ontology, CHEBI_33359)
CL 218872: GABRA1, GABRB3, GABRG2
carbazole: AHR
V 10367: TP53
2,5-dihydroxybenzaldehyde: ALDH2
  A dihydroxybenzaldehyde carrying hydroxy groups at positions 2 and 5. (Chemical Entities of Biological Interest Ontology, CHEBI_28508)
Mesoridazine: KCNH2
cycloprothrin: ESR1
  A carboxylic ester having 2,2-dichloro-1-phenylcyclopropanecarboxylic acid as the acid component and hydroxy(3-phenoxyphenyl)acetonitrile as the alcohol component. (Chemical Entities of Biological Interest Ontology, CHEBI_39283)
cyclovirobuxine D: KCNH2
tPA stop: MAPK1, MAPK3, PLAT
lometrexol: FOLR2, SLC19A1, SLC46A1
1-benzylimidazole: ALDH2, CYP1A1, SLC22A2
UVI 3003: ABCA1
Geraniin: TNF
  A tannin that has formula C41H28O27. (Chemical Entities of Biological Interest Ontology, CHEBI_5328)
norkurarinol: ERCC6, XPC
monobenzone: AFP, AR, NR1I2, SLC22A2
gliquidone: ABCB11
etafenone: DRD1
carveol: RHOB, UGT2B15
  A limonene monoterpenoid that is cyclohex-2-en-1-ol substituted by a methyl group at position 2 and a prop-1-en-2-yl group at position 5. (Chemical Entities of Biological Interest Ontology, CHEBI_23046)
6,7-dimethoxy-3-phenylquinoxaline: AKT1, MAPK1, MAPK3, PDGFRB
NW 1029: SCN10A
imazapyr: NR1H4
  An aromatic carboxylic acid that has formula C13H15N3O3. (Chemical Entities of Biological Interest Ontology, CHEBI_82021)
levistolide A: CASP3
bilobalide: APP, CREB1, CYP1A1, CYP1A2, CYP2E1
  A terpenoid trilactone found in extracts of Ginkgo biloba. (Chemical Entities of Biological Interest Ontology, CHEBI_3103)
Molsidomine: SLC22A1, SLC22A3
losigame: CYP2A6
inecalcitol: CCNC, CCND1, CDKN1A, CDKN1B, RB1
lysergol: SLC22A2
  An alkaloid of the ergoline family that occurs as a minor constituent in some species of fungi and in the morning glory family of plants. Its structure is that of ergoline with a methyl group at N-6 and a beta-hydroxymethyl substituent at C-8. (Chemical Entities of Biological Interest Ontology, CHEBI_60528)
Fluocinonide: GSTP1
2-ethynylnaphthalene: CYP1B1

Collection: CTD Gene-Chemical Interactions
